Organism: Homo sapiens
Source: Enrichr library Jensen COMPARTMENTS
Set type: proteins located in a subcellular compartment
Resource: http://compartments.jensenlab.org/

Genes (128):
- AGBL5 (AGBL carboxypeptidase 5)
- ALKBH4 (alkB homolog 4, lysine demethylase)
- ANKRD54 (ankyrin repeat domain 54)
- ANXA11 (annexin A11)
- ANXA2 (annexin A2)
- ARF6 (ARF GTPase 6)
- ARL2BP (ARF like GTPase 2 binding protein)
- ARL3 (ARF like GTPase 3)
- ARL8A (ARF like GTPase 8A)
- ARL8B (ARF like GTPase 8B)
- ASPM (assembly factor for spindle microtubules)
- AURKA (aurora kinase A)
- AURKB (aurora kinase B)
- AURKC (aurora kinase C)
- BIRC5 (baculoviral IAP repeat containing 5)
- BIRC6 (baculoviral IAP repeat containing 6)
- C6orf89 (chromosome 6 open reading frame 89)
- CAPG (capping actin protein, gelsolin like)
- CCDC124 (coiled-coil domain containing 124)
- CDC42 (cell division cycle 42)
- CDCA8 (cell division cycle associated 8)
- CDK1 (cyclin dependent kinase 1)
- CENPE (centromere protein E)
- CENPF (centromere protein F)
- CEP126 (centrosomal protein 126)
- CEP44 (centrosomal protein 44)
- CEP55 (centrosomal protein 55)
- CHMP4A (charged multivesicular body protein 4A)
- CHMP4B (charged multivesicular body protein 4B)
- CHMP4C (charged multivesicular body protein 4C)
- CLIC4 (CLIC family member 4)
- CTDP1 (CTD phosphatase 1)
- CTNND1 (catenin delta 1)
- DCTN3 (dynactin subunit 3)
- DDX11 (DEAD/H-box helicase 11)
- DNM2 (dynamin 2)
- ECT2 (epithelial cell transforming 2)
- ENTR1 (endosome associated trafficking regulator 1)
- ERH (ERH mRNA splicing and mitosis factor)
- GDI1 (GDP dissociation inhibitor 1)
- GEM (GTP binding protein overexpressed in skeletal muscle)
- GNAI1 (G protein subunit alpha i1)
- GNAI3 (G protein subunit alpha i3)
- HEPACAM2 (HEPACAM family member 2)
- HSP90B1 (heat shock protein 90 beta family member 1)
- HSPA5 (heat shock protein family A (Hsp70) member 5)
- INCENP (inner centromere protein)
- IQGAP1 (IQ motif containing GTPase activating protein 1)
- IST1 (IST1 factor associated with ESCRT-III)
- JTB (jumping translocation breakpoint)
- KATNA1 (katanin catalytic subunit A1)
- KATNB1 (katanin regulatory subunit B1)
- KEAP1 (kelch like ECH associated protein 1)
- KIF13A (kinesin family member 13A)
- KIF14 (kinesin family member 14)
- KIF20A (kinesin family member 20A)
- KIF20B (kinesin family member 20B)
- KIF23 (kinesin family member 23)
- KIF3B (kinesin family member 3B)
- KIF4A (kinesin family member 4A)
- KLHL13 (kelch like family member 13)
- KLHL9 (kelch like family member 9)
- LZTS2 (leucine zipper tumor suppressor 2)
- MAK (male germ cell associated kinase)
- MAP10 (microtubule associated protein 10)
- MAPRE3 (microtubule associated protein RP/EB family member 3)
- MITD1 (microtubule interacting and trafficking domain containing 1)
- MPLKIP (M-phase specific PLK1 interacting protein)
- MTCL1 (microtubule crosslinking factor 1)
- MYH10 (myosin heavy chain 10)
- NEK2 (NIMA related kinase 2)
- NOAZFP (nucleolar atypical zinc finger)
- NUP62 (nucleoporin 62)
- OR2A4 (olfactory receptor family 2 subfamily A member 4)
- PIK3C3 (phosphatidylinositol 3-kinase catalytic subunit type 3)
- PIN1 (peptidylprolyl cis/trans isomerase, NIMA-interacting 1)
- PITPNM1 (phosphatidylinositol transfer protein membrane associated 1)
- PKN1 (protein kinase N1)
- PKN2 (protein kinase N2)
- PKP4 (plakophilin 4)
- PLK1 (polo like kinase 1)
- PPP1CC (protein phosphatase 1 catalytic subunit gamma)
- PRC1 (protein regulator of cytokinesis 1)
- PSRC1 (proline and serine rich coiled-coil 1)
- PTCH1 (patched 1)
- RAB11FIP3 (RAB11 family interacting protein 3)
- RAB11FIP4 (RAB11 family interacting protein 4)
- RACGAP1 (Rac GTPase activating protein 1)
- RACK1 (receptor for activated C kinase 1)
- RALA (RAS like proto-oncogene A)
- RALB (RAS like proto-oncogene B)
- RAN (RAN, member RAS oncogene family)
- RAP2A (RAP2A, member of RAS oncogene family)
- RASGEF1B (RasGEF domain family member 1B)
- RCC2 (regulator of chromosome condensation 2)
- RDX (radixin)
- RHOA (ras homolog family member A)
- RNF8 (ring finger protein 8)
- SCCPDH (saccharopine dehydrogenase (putative))
- SEPTIN1 (septin 1)
- SEPTIN12 (septin 12)
- SEPTIN2 (septin 2)
- SEPTIN6 (septin 6)
- SEPTIN7 (septin 7)
- SH3GLB1 (SH3 domain containing GRB2 like, endophilin B1)
- SHCBP1 (SHC binding and spindle associated 1)
- SIRT2 (sirtuin 2)
- SLC2A1 (solute carrier family 2 member 1)
- SPAG5 (sperm associated antigen 5)
- SPART (spartin)
- SPAST (spastin)
- SSH1 (slingshot protein phosphatase 1)
- SVIL (supervillin)
- TACC1 (transforming acidic coiled-coil containing protein 1)
- TEX14 (testis expressed 14, intercellular bridge forming factor)
- TOPORS (TOP1 binding arginine/serine rich protein, E3 ubiquitin ligase)
- TRIOBP (TRIO and F-actin binding protein)
- TTC19 (tetratricopeptide repeat domain 19)
- TTC23L (tetratricopeptide repeat domain 23 like)
- TTC28 (tetratricopeptide repeat domain 28)
- TXNDC9 (thioredoxin domain containing 9)
- USP8 (ubiquitin specific peptidase 8)
- UVRAG (UV radiation resistance associated)
- VPS37B (VPS37B subunit of ESCRT-I)
- VPS4A (vacuolar protein sorting 4 homolog A)
- VPS4B (vacuolar protein sorting 4 homolog B)
- ZFYVE19 (zinc finger FYVE-type containing 19)
- ZFYVE26 (zinc finger FYVE-type containing 26)

Gene set: Midbody
